MP_ABNORMAL_INTERLEUKIN_12_SECRETION
Mus musculus, MSigDB 2026.2.Mm, Mammalian Phenotype Ontology

anomaly in the production or release of a heterodimeric cytokine that plays a role in innate and adaptive immune responses; it is produced by dendritic cells, macrophages and a variety of other immune cells and plays a role in the stimulation of interferon-gamma production by T-cells and natural killer cells

Exact source: MP:0008662

Members (61):
Abcg1 Aire Apba3 Bcl3 Birc3 Ccr1 Ccr6 Cd28 Cd300lf Cd36 Cebpb Clec4b1 Clic4 Dmd Dusp4 Flt3 Gadd45b Gpr34 Grn Gstt2 H2-Ab1 Ifng Il15 Il19 Itgax
Klra17 Lat2 Map4k1 Marchf1 Marchf2 Mavs Mefv Mex3c Mir21a Mir378b Msr1 Myd88 Nfkbid Nfkbiz Peli1 Pilrb1 Pink1 Ptpn2 Ptpn22 Samsn1 Siglec1 Sirt7 Slc15a4 Spp1 Stat6
Tlr2 Tlr6 Tnfaip8l2 Tnfrsf10b Tnfrsf9 Tnfsf12 Tnip1 Traf6 Trafd1 Trib1 Trpm2
